Organism: Homo sapiens
Source: Enrichr library ARCHS4 IDG Coexp
Set type: genes whose expression correlates most with the named gene across public RNA-seq samples
Resource: http://amp.pharm.mssm.edu/archs4

Genes (299):
AAMP, ABHD16B, ACADS, ACTB, ADISSP, ADRM1, AKR7A2, AKT1S1, ALDOA, ALG3, AMDHD2, AP1B1, AP2M1, AP2S1, APEH, ARAF, ARF1, ARF5, ARHGDIA, ARL2, ARL6IP4, ARMC6, AURKAIP1, BABAM1, BBLN,
BCAP31, BCAT2, BOP1, BSG, BST2, C1QBP, CAPG, CAPZB, CCDC124, CCDC85B, CD320, CDC37, CDCA4, CDK16, CFL1, CH507-9B2.3, CHMP1A, CHTF8, CLEC11A, COASY, COMT, COMTD1, COPE, CORO1B, CPTP,
CREG1, CSNK2B, CST3, CTDNEP1, CYB5R3, CYBA, CYC1, DAPK3, DCXR, DDRGK1, DDT, DDX54, DNASE1L1, DNPEP, DOHH, DPEP3, DPP7, DRAP1, DUS3L, DUSP23, DUT, DXO, DYNC2I2, ECHS1, EIF3G,
EIF4EBP1, EIF5A, EIF6, ELOVL1, EMD, EPDR1, ETFA, EXOSC4, FADD, FAM234A, FARSA, FASTK, FBXW5, FKBP1A, FLII, FPGS, FTH1, GAA, GADD45GIP1, GALK1, GAMT, GAPDH, GCAT, GFUS, GNB2,
GPAA1, GPAT2, GPS1, GPX1, GPX4, GRINA, GRN, GRWD1, GSS, GSTO1, GTF3A, GUSB, GYS1, HDAC10, HGS, HM13, HMG20B, HSD17B8, HSF1, HSPBP1, IDH2, IFRD2, ILK, IMP3, ISOC2,
JMJD4, JOSD2, JTB, KATNB1, KCNN4, KEAP1, KLHDC3, KRT18P41, LMAN2, LSM4, LYPLA2, MAF1, MAP1S, MAPKAPK3, MCRIP2, MDH2, MED16, METTL26, MGAT1, MIF, MLF2, MLST8, MPG, MRPL12, MRPL23,
MRPL28, MRPL37, MRPL38, MRPL4, MRPL41, MRPS2, MRPS26, MRPS34, MYDGF, NAPA, NAXE, NCKIPSD, NCLN, NCSTN, NDUFAF3, NDUFS8, NDUFV1, NELFB, NENF, NME4, NOC4L, NR1H2, NT5C, NUBP2, NUCB1,
NUDC, OAZ1, P4HB, PARL, PDLIM7, PES1, PFKL, PFN1, PGAM1, PHB1, PIGH, PIGT, PKMYT1, PLIN3, PLOD1, POLD1, POLD2, POLDIP2, POLR2E, PPP4C, PRADC1, PRCC, PRELID1, PRMT1, PRSS57,
PRXL2B, PSMD3, PTGES2, PTPA, PUF60, RAB11B, RAB1B, RAB34, RAB5C, RAD23A, RBM42, REEP4, RER1, REX1BD, RHOC, RHOT2, RNASEH2C, RNH1, RP11-343C2.11, RP11-80H5.5, RPL8, RPP25, RTF2, S100A16, SART1,
SCAND1, SCYL1, SDF4, SDHA, SF3B4, SGTA, SHARPIN, SHKBP1, SIGMAR1, SIVA1, SLBP, SLC16A3, SLC25A1, SLC25A10, SLC25A11, SLC25A6, SLC29A1, SLC35B2, SLC39A13, SLC39A3, SLC52A2, SLC75A1, SLX1A, SMARCB1, SNRPA,
SNRPB, SNX17, SSNA1, STOML2, STUB1, STX10, SUMO3, SUSD3, SYNGR2, TAGLN2, TALDO1, TBCB, TBL3, TECR, THAP7, THEM6, THOC3, THOP1, TMED9, TMEM109, TMEM115, TMEM147, TMEM160, TMEM161A, TMEM205,
TMEM214, TP53I13, TPD52L2, TPRA1, TRMT1, TRMT2A, TSEN34, TSPAN4, TSPO, TSSC4, TUBG1, TUFM, TWF2, UBE2J2, UBL4A, UBTD1, UQCRFS1P1, VKORC1, WDR18, WDR46, YIF1A, YIF1B, ZNF593, ZYX

Gene list: BCKDK IDG kinase ARCHS4 coexpression
